Compound: methylergometrine
Species: Rattus norvegicus
Database: DrugCentral

Targets (4):
- Htr1b (5-hydroxytryptamine receptor 1B): pKi 8.033; gpcr
- Htr2c (5-hydroxytryptamine receptor 2C): agonist; pKi 7.9; gpcr
- Htr1a (5-hydroxytryptamine receptor 1A): pIC50 8.39; gpcr
- Htr2a (5-hydroxytryptamine receptor 2A): agonist; pKi 7.9; gpcr
